Organism: Mus musculus
Source: Enrichr library miRTarBase 2017
Set type: experimentally supported targets of a microRNA
Resource: http://mirtarbase.mbc.nctu.edu.tw/

Genes (20):
Sirt3, Btbd16, Hycc2, Onecut2, Sh3rf1, Rc3h2, Hnrnpul2, Trim67, Ptpn3, Fbxl16, Plscr4, Rin1, Vmp1, KIAA2026, Ciao2a, Tcf4, Sstr1, Senp8, Ccn3, Mmachc

Set: mmu-miR-421-3p
